pancreas (part 2 of 6)
Mus musculus, Alliance of Genome Resources curated wild-type expression

Identifier: EMAPA:17503
Parent terms: is a foregut-midgut junction gland; part of gut; part of foregut-midgut junction
Child terms with annotated genes: body of pancreas (7); head of pancreas (12); tail of pancreas (7); pancreas mesenchyme (93); pancreas parenchyma (187); pancreatic duct (131); dorsal pancreatic duct (6); endocrine pancreas (185); exocrine pancreas (96); pancreas epithelium (476); pancreas vasculature (19); pancreas lobe (83)
Aspect: anatomical structure

Genes expressed here, continued:
- Dact2 (dishevelled-binding antagonist of beta-catenin 2): (TS23, RNA in situ) PMID:21267068
- Cmtr2: (TS28, knock-in reporter) PMID:24194600
- Plcl2 (phospholipase C-like 2): (TS22, RNA in situ) PMID:14681479
- Ccr1l1: (TS28, RT-PCR)
- Foxd3: (TS20, immunohistochemistry) PMID:16750430; (TS21, immunohistochemistry) PMID:16750430; 2 more
- Ndufb8: (TS22, RNA in situ) PMID:14681479
- Akap10: (TS28, knock-in reporter) PMID:24194600
- Serpina1d: (TS23, RNA in situ) PMID:21267068
- Pon1: (TS28, RT-PCR)
- Hnf4a: (TS23, immunohistochemistry) PMID:17996499; (TS28, RT-PCR) PMID:18803630; 11 more
- Ifng: (TS28, knock-in reporter) PMID:24194600
- Sohlh2 (spermatogenesis and oogenesis specific basic helix-loop-helix 2): (TS28, RT-PCR) PMID:19014927; (TS28, RT-PCR) PMID:22805237
- Taf6: (TS28, knock-in reporter) PMID:24194600
- Slc22a13: (TS22, RNA in situ) PMID:14681479
- Adamts4 (ADAM metallopeptidase with thrombospondin type 1 motif 4): (TS28, RT-PCR)
- Ptms: (TS28, knock-in reporter) PMID:24194600
- Arid1b: (TS22, RNA in situ) PMID:14681479
- Rnf43: (TS22, RNA in situ) PMID:17609113
- Cftr: (TS28, RT-PCR); (TS28, RT-PCR) PMID:1377165
- Scin: (TS28, western) PMID:9819354
- Cox5b-ps: (TS22, RNA in situ) PMID:14681479
- Clps: (TS23, RNA in situ) PMID:21267068; (TS28, knock-in reporter) PMID:24194600
- Pcsk1n: (TS22, RNA in situ) PMID:14681479; (TS25, immunohistochemistry) PMID:15018810; 1 more
- Hsp90b1: (TS28, immunohistochemistry) PMID:20520781
- Gjb2: (TS22, RNA in situ) PMID:14681479; (TS23, RNA in situ) PMID:21267068
- Trim39: (TS28, knock-in reporter) PMID:24194600
- Mcm3ap: (TS22, RNA in situ) PMID:12466854
- AI837181: (TS28, knock-in reporter) PMID:24194600
- Tinag (tubulointerstitial nephritis antigen): (TS23, RNA in situ) PMID:21267068
- Arf4: (TS28, knock-in reporter) PMID:24194600
- Setmar: (TS22, RNA in situ) PMID:14681479
- Chst13: (TS22, RNA in situ) PMID:14681479
- Fgf12: (TS22, RNA in situ) PMID:14681479
- Kif3b: (TS28, western) PMID:7559760
- Cldn22: (TS20, RT-PCR) PMID:22275141; (TS23, RT-PCR) PMID:22275141; 1 more
- Pum2: (TS28, knock-in reporter) PMID:24194600
- Kif5b: (TS22, RNA in situ) PMID:14681479
- Meis2: (TS22, RNA in situ) PMID:14681479
- Pacsin2: (TS28, knock-in reporter) PMID:24194600
- Gpx1: (TS28, knock-in reporter) PMID:24194600; (TS22, RNA in situ) PMID:14681479; 1 more
- Slx9 (SLX9 ribosome biogenesis factor): (TS22, RNA in situ) PMID:12466854
- Lsr: (TS23, RNA in situ) PMID:21267068
- Rrp1b: (TS22, RNA in situ) PMID:12466854
- Pex26: (TS28, knock-in reporter) PMID:24194600
- Prkag2 (protein kinase, AMP-activated, gamma 2 non-catalytic subunit): (TS22, RNA in situ) PMID:14681479
- Cct4: (TS28, knock-in reporter) PMID:24194600
- Mapk13: (TS23, RNA in situ) PMID:21267068
- Pmel: (TS22, RNA in situ) PMID:14681479
- Phgdh: (TS22, RNA in situ) PMID:14681479
- Mbd6: (TS28, knock-in reporter) PMID:24194600
- Mef2d: (TS22, RNA in situ) PMID:17609113
- Onecut1: (TS20, RNA in situ) PMID:9441665; (TS22, RT-PCR) PMID:23471965; 13 more
- Vhl: (TS24, RNA in situ) PMID:8521303; (TS21, RNA in situ) PMID:8521303
- Foxa3 (forkhead box A3): (TS22, RNA in situ) PMID:8187630; (TS21, RNA in situ) PMID:8187630; 1 more
- Pkd2: (TS28, western) PMID:10409293
- Smpd2: (TS22, RNA in situ) PMID:14681479
- Mir218-1: (TS24, RT-PCR) PMID:19913497; (TS22, RT-PCR) PMID:19913497
- Gabra3 (gamma-aminobutyric acid type A receptor subunit alpha 3): (TS28, RT-PCR)
- Gnai2 (G protein subunit alpha i2): (TS22, RNA in situ) PMID:14681479
- Cela3b: (TS23, RNA in situ) PMID:21267068; (TS22, RNA in situ) PMID:18554416
- Dars2: (TS22, RNA in situ) PMID:14681479
- Zfp599: (TS23, RNA in situ) PMID:21267068
- Adgrf5: (TS28, RT-PCR) PMID:23590306
- Rpl35a: (TS23, RNA in situ) PMID:21267068
- Plcb1: (TS22, RNA in situ) PMID:14681479
- Top3a: (TS28, knock-in reporter) PMID:24194600
- Tgfa: (TS21, RT-PCR) PMID:12399441; (TS27, RT-PCR) PMID:12399441; 1 more
- Grk5: (TS28, RT-PCR); (TS28, knock-in reporter)
- Emc10: (TS28, knock-in reporter) PMID:24194600
- Bag3: (TS28, knock-in reporter) PMID:24194600
- Rab4a (RAB4A, member RAS oncogene family): (TS28, knock-in reporter) PMID:24194600
- Eid1: (TS28, northern) PMID:14585496
- Rassf7: (TS23, RNA in situ) PMID:21267068
- Serpina6: (TS23, RNA in situ) PMID:21267068
- Mia: (TS23, RNA in situ) PMID:18342301
- Manf: (TS25, immunohistochemistry) PMID:18718866
- Hey2: (TS20, RT-PCR) PMID:26450967
- Ap1ar: (TS28, knock-in reporter) PMID:24194600
- Zfp449: (TS28, RT-PCR) PMID:25546433
- Uqcrfs1: (TS22, RNA in situ) PMID:14681479
- Hbegf: (TS27, RT-PCR) PMID:12399441; (TS28, RT-PCR) PMID:12399441; 1 more
- Krit1: (TS24, RNA in situ) PMID:12204286; (TS26, RNA in situ) PMID:12204286; 2 more
- Mir331: (TS27, RT-PCR) PMID:17936263; (TS24, RT-PCR) PMID:17936263; 1 more
- Dgcr2: (TS28, RT-PCR)
- Rps4x: (TS28, RT-PCR)
- Pgam1: (TS22, RNA in situ) PMID:14681479; (TS22, RNA in situ) PMID:17626619
- Acsf2: (TS28, knock-in reporter) PMID:24194600
- Acta1: (TS28, RT-PCR)
- Mapk6: (TS22, RNA in situ) PMID:14681479
- Prrx1: (TS22, RNA in situ) PMID:14681479
- Sytl4: (TS26, RT-PCR) PMID:18554416; (TS21, RT-PCR) PMID:18554416; 1 more
- Gad1: (TS28, RT-PCR); (TS28, RT-PCR) PMID:9144428; 3 more
- Yars2: (TS22, RNA in situ) PMID:14681479; (TS23, RNA in situ) PMID:21267068
- Med24: (TS28, northern) PMID:12093747
- Clic6: (TS22, RNA in situ) PMID:12466854
- Slc36a1: (TS23, RNA in situ) PMID:21267068
- Idh3b: (TS22, RNA in situ) PMID:17626619; (TS22, RNA in situ) PMID:14681479
- Tnks2: (TS28, knock-in reporter) PMID:24194600
- Fzd3 (frizzled class receptor 3): (TS23, RNA in situ) PMID:21267068; (TS22, RNA in situ) PMID:14681479; 3 more
- Notch4: (TS28, RT-PCR); (TS23, RNA in situ) PMID:10842072; 2 more
- Pnliprp1: (TS22, RNA in situ) PMID:14681479; (TS22, RNA in situ) PMID:18554416; 1 more
- Chgb: (TS28, RT-PCR); (TS23, RNA in situ) PMID:21267068; 1 more
- Aldh1b1: (TS28, immunohistochemistry) PMID:23142317; (TS20, RT-PCR) PMID:23142317; 5 more
- Snx27: (TS28, knock-in reporter) PMID:24194600
- Sned1 (sushi, nidogen and EGF-like domains 1): (TS22, RNA in situ) PMID:15162516; (TS23, RNA in situ) PMID:21267068
- Efna5: (TS22, RNA in situ) PMID:14681479; (TS20, RT-PCR) PMID:16446123
- Hs6st2 (heparan sulfate 6-O-sulfotransferase 2): (TS22, RNA in situ) PMID:15499561
- Glrx2: (TS22, RNA in situ) PMID:14681479
- Plekha8: (TS28, knock-in reporter) PMID:24194600
- Mcl1: (TS28, RT-PCR)
- Cs: (TS22, RNA in situ) PMID:17626619; (TS22, RNA in situ) PMID:14681479
- Clspn: (TS28, knock-in reporter) PMID:24194600
- Acvr2a: (TS27, RT-PCR) PMID:12666204; (TS23, RT-PCR) PMID:12666204; 5 more
- Elavl1: (TS28, knock-in reporter) PMID:24194600
- Ylpm1: (TS28, knock-in reporter) PMID:24194600
- Akr1c14: (TS28, knock-in reporter) PMID:24194600
- Mybbp1a: (TS23, RNA in situ) PMID:21267068; (TS22, RNA in situ) PMID:14681479
- Cdh6: (TS22, RNA in situ) PMID:14681479
- Nsf: (TS28, knock-in reporter) PMID:24194600
- Grpel1: (TS23, RNA in situ) PMID:21267068
- Apln: (TS23, RNA in situ) PMID:21267068
- Tmeff1: (TS22, RNA in situ) PMID:14681479; (TS28, RT-PCR) PMID:11025219
- Cdkn1c: (TS21, immunohistochemistry) PMID:11218061; (TS23, immunohistochemistry) PMID:11218061; 4 more
- Gip: (TS23, immunohistochemistry) PMID:21270265; (TS26, RT-PCR) PMID:21270265; 7 more
- Bcl7b: (TS28, knock-in reporter) PMID:24194600
- Zfp27: (TS28, northern) PMID:3143103
- Adat1: (TS22, RNA in situ) PMID:14681479
- Hmga1: (TS23, RNA in situ) PMID:21267068; (TS28, knock-in reporter) PMID:24194600; 1 more
- Pomc: (TS25, immunohistochemistry) PMID:29316344
- Glp1r: (TS28, knock-in reporter) PMID:24194600; (TS26, RT-PCR) PMID:8156917; 2 more
- Dazap2: (TS23, RNA in situ) PMID:21267068
- Sfxn1 (sideroflexin 1): (TS28, knock-in reporter) PMID:24194600
- Csf1r: (TS28, RT-PCR) PMID:20504948
- Abca3: (TS28, RT-PCR) PMID:16982851; (TS28, knock-in reporter) PMID:24194600
- Ccnq: (TS28, knock-in reporter) PMID:24194600
- Srd5a3: (TS28, knock-in reporter) PMID:24194600
- Dhcr24: (TS22, RNA in situ) PMID:14681479
- Pex14: (TS22, RNA in situ) PMID:14681479
- Rhov: (TS23, RNA in situ) PMID:21267068
- Rtkn: (TS28, RT-PCR)
- Btc: (TS21, RT-PCR) PMID:12399441; (TS28, RT-PCR) PMID:12399441; 1 more
- Spdl1: (TS23, RNA in situ) PMID:21267068
- Ash2l: (TS28, knock-in reporter) PMID:24194600
- St6galnac4: (TS22, RNA in situ) PMID:14681479
- Mmd2: (TS25, RT-PCR) PMID:18769639; (TS27, RT-PCR) PMID:18769639; 3 more
- Jade3: (TS22, RNA in situ) PMID:14681479
- Il1rl1: (TS28, RNase protection) PMID:8131748
- Percc1: (TS22, RNA in situ) PMID:31217582
- Dmp1: (TS28, knock-in reporter) PMID:24194600
- Aprt (adenine phosphoribosyl transferase): (TS22, RNA in situ) PMID:14681479
- Jtb: (TS28, knock-in reporter) PMID:24194600
- Rbm11: (TS28, RT-PCR) PMID:21984414
- Gpam: (TS22, RNA in situ) PMID:14681479
- Gsta2: (TS22, RNA in situ) PMID:14681479
- Haus1: (TS23, RNA in situ) PMID:21267068
- Rab11fip5: (TS28, knock-in reporter) PMID:24194600
- Epn3: (TS28, knock-in reporter) PMID:24194600
- Kit: (TS22, RNA in situ) PMID:14681479; (TS22, RNA in situ) PMID:1699718; 1 more
- Ap4e1: (TS28, knock-in reporter) PMID:24194600
- Atxn3: (TS28, immunohistochemistry) PMID:15233999; (TS24, immunohistochemistry) PMID:15233999; 1 more
- Elf4: (TS22, RNA in situ) PMID:17609113; (TS22, RNA in situ) PMID:14681479; 1 more
- Atp5pf: (TS22, RNA in situ) PMID:14681479; (TS22, RNA in situ) PMID:12466854
- Amd2 (S-adenosylmethionine decarboxylase 2): (TS22, RNA in situ) PMID:14681479
- Pigh: (TS28, knock-in reporter) PMID:24194600
- Eps15l1: (TS20, immunohistochemistry) PMID:10906484; (TS22, immunohistochemistry) PMID:10906484
- Polr2i: (TS22, RNA in situ) PMID:14681479
- Afg1l: (TS28, RT-PCR) PMID:12079282
- Atg13: (TS28, knock-in reporter) PMID:24194600
- Idh3g: (TS22, RNA in situ) PMID:14681479; (TS22, RNA in situ) PMID:17626619
- Fzd2 (frizzled class receptor 2): (TS23, RNA in situ) PMID:21267068; (TS28, knock-in reporter) PMID:24194600; 4 more
- Hs6st1: (TS22, RNA in situ) PMID:15499561; (TS22, RNA in situ) PMID:14681479; 1 more
- Setd4: (TS22, RNA in situ) PMID:12466854
- Pkm: (TS22, RNA in situ) PMID:17626619; (TS22, RNA in situ) PMID:14681479
- Gcnt1: (TS22, RNA in situ) PMID:14681479
- Pip5k1c: (TS28, knock-in reporter) PMID:24194600
- Bzw2 (basic leucine zipper and W2 domains 2): (TS28, knock-in reporter) PMID:24194600
- Zfp24: (TS21, RNA in situ) PMID:18096443; (TS23, RNA in situ) PMID:18096443; 1 more
- Vamp8: (TS28, knock-in reporter) PMID:24194600
- Grik5: (TS28, RT-PCR)
- Mettl22: (TS28, knock-in reporter) PMID:24194600
- Acadl: (TS22, RNA in situ) PMID:14681479
- Hes6: (TS22, RNA in situ) PMID:14681479
- Celsr2: (TS28, RT-PCR)
- Tmem184b: (TS28, knock-in reporter) PMID:24194600
- Rrm2: (TS22, RNA in situ) PMID:14681479
- Gabpb1: (TS28, RT-PCR) PMID:15656975
- Plut: (TS21, RT-PCR) PMID:23040067; (TS23, RT-PCR) PMID:23040067
- Ramp2: (TS28, northern) PMID:10854696
- Ung: (TS23, RNA in situ) PMID:21267068
- Mir195a: (TS28, RT-PCR) PMID:17936263; (TS24, RT-PCR) PMID:17936263; 1 more
- Rab17: (TS28, western) PMID:22291024
- Pde1a: (TS22, RNA in situ) PMID:14681479
- Zbtb20: (TS22, RNA in situ) PMID:14681479; (TS22, RNA in situ) PMID:17953485
- Ptdss1: (TS22, RNA in situ) PMID:14681479
- Rec8: (TS22, RNA in situ) PMID:14681479; (TS23, RNA in situ) PMID:21267068
- Mboat1 (membrane bound O-acyltransferase domain containing 1): (TS22, RNA in situ) PMID:14681479; (TS23, RNA in situ) PMID:21267068
- Gipr: (TS21, RT-PCR) PMID:21270265; (TS23, immunohistochemistry) PMID:21270265; 9 more
- Sox21: (TS23, RT-PCR) PMID:16306355
- Spry1 (sprouty RTK signaling antagonist 1): (TS20, RT-PCR) PMID:20934536
- Fam20a: (TS28, knock-in reporter) PMID:24194600
- Brpf1: (TS22, RNA in situ) PMID:17609113
- Ndufa6: (TS22, RNA in situ) PMID:14681479
- Ubr2: (TS28, knock-in reporter) PMID:24194600
- Pck1 (phosphoenolpyruvate carboxykinase 1, cytosolic): (TS22, RNA in situ) PMID:14681479
- Polr1d: (TS22, RNA in situ) PMID:14681479
- Mapkap1: (TS28, knock-in reporter) PMID:24194600
- Eno2: (TS22, RNA in situ) PMID:17626619; (TS28, RT-PCR)
- Timp1: (TS28, northern) PMID:11052264
- Nsd3: (TS28, knock-in reporter) PMID:24194600
- Agtr2: (TS25, immunohistochemistry) PMID:24166718; (TS27, immunohistochemistry) PMID:24166718; 2 more
- Marcksl1: (TS22, RNA in situ) PMID:14681479
- Tecpr1 (tectonin beta-propeller repeat containing 1): (TS22, RNA in situ) PMID:17953485
- Mrpl18: (TS28, knock-in reporter) PMID:24194600
- Gcm1: (TS22, RNA in situ) PMID:17609113
- Lrrk1: (TS28, knock-in reporter) PMID:24194600
- Mrps27: (TS23, RNA in situ) PMID:21267068
- Trim37: (TS22, RNA in situ) PMID:11578880
- Ngf: (TS28, RT-PCR)
- Cyb561: (TS28, northern) PMID:9778036
- Abcd3: (TS22, RNA in situ) PMID:14681479
- Pcsk5: (TS28, knock-in reporter) PMID:24194600
- Afap1l2 (actin filament associated protein 1-like 2): (TS28, knock-in reporter) PMID:24194600
- Hars1: (TS22, RNA in situ) PMID:14681479
- Tnxb: (TS28, knock-in reporter) PMID:24194600
- Gabarapl2: (TS28, knock-in reporter) PMID:24194600
- Mapk1: (TS22, western) PMID:20934536; (TS22, RNA in situ) PMID:14681479; 2 more
- Slc1a5 (solute carrier family 1 (neutral amino acid transporter), member 5): (TS23, RNA in situ) PMID:21267068
- Lmnb1: (TS28, RT-PCR)
- Bacc1: (TS28, knock-in reporter) PMID:24194600
- Rbms3: (TS20, immunohistochemistry) PMID:22372950; (TS21, RT-PCR) PMID:22372950; 5 more
- Rasd1: (TS28, knock-in reporter) PMID:24194600
- Patl1: (TS28, knock-in reporter) PMID:24194600
- Phpt1 (phosphohistidine phosphatase 1): (TS22, RNA in situ) PMID:14681479; (TS28, knock-in reporter) PMID:24194600; 2 more
- Nusap1 (nucleolar and spindle associated protein 1): (TS21, immunohistochemistry) PMID:20807801
- Dyrk1a: (TS22, RNA in situ) PMID:12466854; (TS28, northern) PMID:11159515
- Supt16: (TS22, RNA in situ) PMID:14681479; (TS23, RNA in situ) PMID:21267068
- Fbxl22: (TS28, knock-in reporter) PMID:24194600
- Orai1: (TS28, knock-in reporter) PMID:24194600
- Adam10: (TS22, immunohistochemistry) PMID:15739225; (TS22, RT-PCR) PMID:15739225; 7 more
- Crot: (TS22, RNA in situ) PMID:28335007
- St14: (TS21, RT-PCR) PMID:18554416; (TS23, RT-PCR) PMID:18554416; 3 more
- Hspb1: (TS28, RT-PCR)
- Ctcf: (TS28, RT-PCR)
- Hnf1b: (TS25, immunohistochemistry) PMID:17996499; (TS24, knock-in reporter) PMID:10518496; 10 more
- Rgmb: (TS22, RNA in situ) PMID:15053976
- Gla: (TS28, RT-PCR)
- Tmem237: (TS28, knock-in reporter) PMID:24194600
- Pdx1: (TS21, RT-PCR) PMID:31323030; (TS21, RT-PCR) PMID:18554416; 90 more
- Ptger3: (TS28, RT-PCR)
- Mir19a: (TS24, RT-PCR) PMID:17936263; (TS27, RT-PCR) PMID:17936263; 1 more
- Ube2j1: (TS28, knock-in reporter) PMID:24194600
- Cacng4 (calcium channel, voltage-dependent, gamma subunit 4): (TS28, RT-PCR)
- Supv3l1: (TS28, knock-in reporter) PMID:19937380
- Pla2g2c: (TS28, RT-PCR)
- Gabra4: (TS28, RT-PCR)
- Faim2: (TS28, RT-PCR)
- Pla2g10 (phospholipase A2, group X): (TS22, RNA in situ) PMID:14681479
- Plxnb1: (TS22, RNA in situ) PMID:14681479
- Pbx2: (TS22, RNA in situ) PMID:17609113
- Slc43a2: (TS23, RNA in situ) PMID:21267068
- App: (TS28, RT-PCR) PMID:21062284; (TS22, RNA in situ) PMID:14681479; 1 more
- Sdc1: (TS21, immunohistochemistry) PMID:8187643
- Paox: (TS28, RT-PCR) PMID:12660232
- Tmem184a: (TS20, immunohistochemistry) PMID:19097053; (TS28, western) PMID:19097053; 4 more
- Hagh: (TS22, RNA in situ) PMID:14681479
- Dram2: (TS28, knock-in reporter) PMID:24194600
- Atp6v0d1 (ATPase, H+ transporting, lysosomal V0 subunit D1): (TS28, RT-PCR)
- Hmg20a (high mobility group 20A): (TS22, RNA in situ) PMID:17609113
- Rpp14 (ribonuclease P 14 subunit): (TS22, RNA in situ) PMID:14681479
- Trim25: (TS22, RNA in situ) PMID:14681479; (TS23, RNA in situ) PMID:21267068
- Dkk4: (TS22, RNA in situ) PMID:14681479; (TS23, RNA in situ) PMID:21267068
- Glis3: (TS22, RT-PCR) PMID:23471965
- Anxa11: (TS22, RNA in situ) PMID:14681479
- Tubb2b: (TS28, RT-PCR) PMID:26105993
- Psmb3: (TS23, RNA in situ) PMID:21267068
- Manba: (TS22, RNA in situ) PMID:14681479
- Cdk1: (TS22, RNA in situ) PMID:14681479
- Gmnn: (TS23, RNA in situ) PMID:21267068
- Fmc1: (TS28, knock-in reporter) PMID:24194600
- Fzd8: (TS20, RT-PCR) PMID:26450967; (TS22, RNA in situ) PMID:17953485; 5 more
- Skint11: (TS28, RT-PCR) PMID:18408721
- Srcin1: (TS28, knock-in reporter) PMID:24194600
- Rmp64: (TS28, knock-in reporter) PMID:24194600
- Cfap298: (TS22, RNA in situ) PMID:12466854
- Rad21 (RAD21 cohesin complex component): (TS28, RT-PCR); (TS22, RNA in situ) PMID:14681479
- Myl6: (TS28, RT-PCR)
- Tcf4: (TS23, RNA in situ) PMID:21267068; (TS22, RNA in situ) PMID:14681479
- Pank3: (TS28, knock-in reporter) PMID:24194600
- Trim47: (TS22, RNA in situ) PMID:17609113
- Klk1b4: (TS28, RT-PCR)
- Morc3 (microrchidia 3): (TS22, RNA in situ) PMID:12466854
- Hmga1b: (TS23, RNA in situ) PMID:21267068
- Rnf10 (ring finger protein 10): (TS28, knock-in reporter) PMID:24194600
- Noxa1 (NADPH oxidase activator 1): (TS23, RNA in situ) PMID:21267068
- Lypla1: (TS28, knock-in reporter) PMID:24194600
- Wwtr1: (TS24, immunohistochemistry) PMID:26378466; (TS22, immunohistochemistry) PMID:40081783
- Onecut2: (TS20, RNA in situ) PMID:12971999; (TS24, RT-PCR) PMID:12971999; 8 more
- Gmds: (TS22, RNA in situ) PMID:14681479
- Mgst1: (TS23, RNA in situ) PMID:21267068; (TS22, RNA in situ) PMID:14681479
- Rnaset2b: (TS28, knock-in reporter) PMID:24194600; (TS23, RNA in situ) PMID:21267068; 1 more
- Aff3: (TS22, RNA in situ) PMID:14681479
- A1cf: (TS28, knock-in reporter) PMID:24194600
- Hmgb2: (TS22, RNA in situ) PMID:17609113; (TS23, RNA in situ) PMID:21267068
- Coq2: (TS28, knock-in reporter) PMID:24194600
- Lonp1: (TS23, RNA in situ) PMID:21267068
- Scn9a (sodium channel, voltage-gated, type IX, alpha): (TS28, RT-PCR)
- Hpgd: (TS22, RNA in situ) PMID:14681479
- Pola2: (TS22, RNA in situ) PMID:14681479
- Retsat: (TS28, knock-in reporter) PMID:24194600
- Notch1: (TS27, RT-PCR) PMID:14702043; (TS20, RT-PCR) PMID:26450967; 8 more
- Avp: (TS22, RNA in situ) PMID:17953485; (TS22, RNA in situ) PMID:14681479
- Nes: (TS27, immunohistochemistry) PMID:11960711; (TS23, immunohistochemistry) PMID:14706696; 10 more
- Eps8: (TS23, RNA in situ) PMID:21267068
- Aldh1a7: (TS22, RT-PCR) PMID:23142317
- Zfp395: (TS28, knock-in reporter) PMID:24194600
- Bax: (TS28, RT-PCR)
- Tyms: (TS22, RNA in situ) PMID:14681479; (TS28, knock-in reporter) PMID:24194600
- Sil1: (TS23, RNA in situ) PMID:21267068
- Tomm6: (TS28, knock-in reporter) PMID:24194600
- Fgf7: (TS24, RNA in situ) PMID:7655084; (TS20, RT-PCR) PMID:12666204; 7 more
- Ssr1: (TS23, RNA in situ) PMID:21267068
- Bmp8a: (TS28, RT-PCR)
- Pbx3: (TS23, RNA in situ) PMID:16434237; (TS28, knock-in reporter) PMID:24194600; 1 more
- Zfp961: (TS28, knock-in reporter) PMID:24194600
- Parm1: (TS23, RNA in situ) PMID:21267068; (TS22, RNA in situ) PMID:21362171
- Foxo3: (TS28, knock-in reporter) PMID:24194600; (TS22, RNA in situ) PMID:14681479
- Cnot6l: (TS28, western) PMID:21741365
- Gja1: (TS22, RNA in situ) PMID:14681479
- Onecut3: (TS21, RT-PCR) PMID:12971999; (TS20, RT-PCR) PMID:12971999
- Ehmt1: (TS22, RNA in situ) PMID:14681479
- Comt: (TS28, knock-in reporter) PMID:24194600
- Serpina1e: (TS23, RNA in situ) PMID:21267068
- Ctnnb1: (TS23, immunohistochemistry) PMID:31323030; (TS22, immunohistochemistry) PMID:31323030; 4 more
- Pgk1: (TS22, RNA in situ) PMID:17626619; (TS22, RNA in situ) PMID:14681479
- Uqcr10: (TS23, RNA in situ) PMID:21267068; (TS22, RNA in situ) PMID:14681479
- Elof1: (TS28, knock-in reporter) PMID:24194600
- Mfng: (TS22, RNA in situ) PMID:14681479
- Skint10: (TS28, RT-PCR) PMID:18408721
- Pcyt1a: (TS28, RT-PCR) PMID:12842190
- Sox10: (TS20, knock-in reporter) PMID:12815626; (TS28, knock-in reporter) PMID:12815626; 4 more
- Zdbf2: (TS28, RT-PCR) PMID:24589776; (TS27, RT-PCR) PMID:24589776
- Ccnd2: (TS28, RT-PCR); (TS22, RNA in situ) PMID:14681479
- Sinhcaf: (TS20, RNA in situ) PMID:30070635
- Gsta3 (glutathione S-transferase, alpha 3): (TS22, RNA in situ) PMID:14681479
- Syncrip: (TS22, RNA in situ) PMID:14681479
- Exosc7: (TS23, RNA in situ) PMID:21267068
- Plxna3: (TS22, RNA in situ) PMID:14681479
- Col4a1: (TS22, RNA in situ) PMID:14681479; (TS28, RT-PCR)
- Scaf4: (TS22, RNA in situ) PMID:12466854
- Gcat: (TS23, RNA in situ) PMID:21267068; (TS22, RNA in situ) PMID:14681479
- Fam220a: (TS28, western) PMID:23917203
- Pla2g12a: (TS22, RNA in situ) PMID:14681479
- Prune1: (TS28, knock-in reporter) PMID:24194600
- Pstpip1: (TS23, RNA in situ) PMID:21267068
- Sox11 (SRY (sex determining region Y)-box 11): (TS20, RT-PCR) PMID:12815626; (TS20, RT-PCR) PMID:16306355; 8 more
- Cldn13: (TS28, RT-PCR) PMID:22275141; (TS20, RT-PCR) PMID:22275141
- Dnajc2: (TS28, RT-PCR)
- Resp18: (TS28, RT-PCR) PMID:21104147; (TS28, knock-in reporter) PMID:24194600
- Sgpl1: (TS23, immunohistochemistry) PMID:23041657; (TS28, knock-in reporter) PMID:24194600
- Tcf12: (TS23, RT-PCR) PMID:8861960; (TS28, RT-PCR) PMID:8861960; 3 more
- Ddit3: (TS28, knock-in reporter) PMID:24194600
- Fastkd2 (FAST kinase domains 2): (TS23, RNA in situ) PMID:21267068
- Nbr1: (TS28, knock-in reporter) PMID:24194600
- Abca7: (TS28, knock-in reporter) PMID:24194600
- Ppox: (TS28, RT-PCR)
- Rap2b: (TS28, knock-in reporter) PMID:24194600
- Tgfbrap1: (TS28, western) PMID:20961651
- Dsp: (TS23, RNA in situ) PMID:21267068
- Aire: (TS22, RNA in situ) PMID:12466854
- En2: (TS28, RT-PCR)
- Pdgfra: (TS22, RNA in situ) PMID:14681479
- Cited4: (TS28, knock-in reporter) PMID:24194600
- Spag5: (TS22, RNA in situ) PMID:14681479
- Slc4a7: (TS28, western) PMID:31001720
- Epha8: (TS21, RNA in situ) PMID:16446123; (TS20, RT-PCR) PMID:16446123
- Cox6c: (TS22, RNA in situ) PMID:14681479
- Rbl2: (TS28, knock-in reporter) PMID:24194600
- Rabl6: (TS28, knock-in reporter) PMID:24194600
- Nr0b2: (TS23, RNA in situ) PMID:21267068
- C1qtnf7: (TS28, knock-in reporter) PMID:24194600
- Eno1: (TS22, RNA in situ) PMID:14681479; (TS22, RNA in situ) PMID:17626619
- H2-DMb1 (histocompatibility 2, class II, locus Mb1): (TS28, RT-PCR)
- Paqr6: (TS23, RNA in situ) PMID:21267068
- Timp3: (TS28, northern) PMID:11052264; (TS28, knock-in reporter) PMID:24194600
- Nr6a1: (TS28, knock-in reporter) PMID:24194600; (TS28, RT-PCR) PMID:19164181
- Gstp1: (TS22, RNA in situ) PMID:14681479
- Mthfd2 (methylenetetrahydrofolate dehydrogenase (NAD+ dependent), methenyltetrahydrofolate cyclohydrolase): (TS22, RNA in situ) PMID:14681479; (TS28, knock-in reporter) PMID:24194600
- Usp2: (TS28, western) PMID:14686789; (TS28, knock-in reporter) PMID:24194600
- Bhlhe41: (TS28, RT-PCR) PMID:12657651
- Rpl15: (TS24, RNA in situ) PMID:15226823
- Cyb5r3: (TS28, knock-in reporter) PMID:24194600
- Ak2 (adenylate kinase 2): (TS22, RNA in situ) PMID:14681479; (TS28, RT-PCR)
- Ddost: (TS22, RNA in situ) PMID:14681479; (TS28, knock-in reporter) PMID:24194600
- Rab24: (TS28, knock-in reporter) PMID:24194600
- Kifc3: (TS28, knock-in reporter) PMID:24194600
- Zfp207 (zinc finger protein 207): (TS28, knock-in reporter) PMID:24194600
- Pde11a: (TS27, immunohistochemistry) PMID:33127481; (TS28, immunohistochemistry) PMID:33127481
- Mlxipl: (TS22, RNA in situ) PMID:14681479; (TS23, RT-PCR) PMID:18554416; 3 more
- Ins2: (TS24, RT-PCR) PMID:23747309; (TS24, RT-PCR) PMID:17936263; 112 more
- Acsl5: (TS22, RNA in situ) PMID:14681479; (TS23, RNA in situ) PMID:21267068; 1 more
- Gpx6: (TS22, RNA in situ) PMID:14681479
- Nepn: (TS28, RT-PCR) PMID:31861348
- Stk38: (TS28, knock-in reporter) PMID:24194600
- Pla2g1b: (TS28, northern) PMID:11313018; (TS28, RNA in situ) PMID:11313018
- Pklr: (TS22, RNA in situ) PMID:14681479; (TS22, RNA in situ) PMID:17626619
- Atm: (TS22, RNA in situ) PMID:14681479
- Mid1ip1: (TS28, knock-in reporter) PMID:24194600
- Elovl5: (TS22, RNA in situ) PMID:14681479
- Cdca7: (TS22, RNA in situ) PMID:14681479
- Elmod2: (TS28, knock-in reporter) PMID:24194600
- Gli1: (TS20, RT-PCR) PMID:26932670; (TS25, RT-PCR) PMID:12917290
- Efna1 (ephrin A1): (TS24, RT-PCR) PMID:16446123; (TS22, RNA in situ) PMID:14681479; 2 more
- Nek7: (TS28, knock-in reporter) PMID:24194600
- Itgb4: (TS28, RT-PCR)
- Hoxa2: (TS22, RNA in situ) PMID:14681479
- D1Pas1: (TS28, knock-in reporter) PMID:24194600
- Tubb2a: (TS28, RT-PCR)
- Tlcd4: (TS28, knock-in reporter) PMID:42087192
- Slc6a9: (TS28, knock-in reporter); (TS28, RT-PCR)
- Abi1: (TS28, RT-PCR)
- Insm1: (TS22, RNA in situ) PMID:14681479; (TS23, RNA in situ) PMID:21267068; 1 more
- Syne2: (TS22, RNA in situ) PMID:14681479
- Tmco6: (TS28, knock-in reporter) PMID:24194600
- Cpb1 (carboxypeptidase B1): (TS28, knock-in reporter) PMID:24194600
- Rab43: (TS28, knock-in reporter) PMID:24194600
- Cyp39a1: (TS22, RNA in situ) PMID:14681479
- Hspg2: (TS28, RT-PCR)
- Ch25h: (TS28, knock-in reporter) PMID:24194600
- Atp7b: (TS22, RNA in situ) PMID:14681479; (TS23, RNA in situ) PMID:21267068
- Cbx1 (chromobox 1): (TS22, RNA in situ) PMID:14681479
- Klhdc2: (TS28, knock-in reporter) PMID:24194600
- Cmtm4: (TS23, RNA in situ) PMID:21267068
- Prodh2: (TS22, RNA in situ) PMID:14681479
- Nedd4: (TS28, knock-in reporter) PMID:24194600
- Slc16a1: (TS23, RNA in situ) PMID:21267068
- Sort1: (TS28, knock-in reporter) PMID:24194600
- Smarcd2: (TS28, knock-in reporter) PMID:24194600
- Wdtc1: (TS23, RNA in situ) PMID:21267068
- Mtf1 (metal response element binding transcription factor 1): (TS28, knock-in reporter) PMID:24194600
- Actc1: (TS22, RNA in situ) PMID:14681479
- Adcy1: (TS22, RNA in situ) PMID:14681479
- Arglu1: (TS28, RT-PCR) PMID:30698747
- Idh2: (TS28, knock-in reporter) PMID:24194600; (TS22, RNA in situ) PMID:17626619; 2 more
- Cxcl12: (TS20, RNA in situ) PMID:20003423; (TS22, RNA in situ) PMID:14681479; 1 more
- Gstm1: (TS23, RNA in situ) PMID:21267068; (TS22, RNA in situ) PMID:14681479
- Thbs1: (TS28, knock-in reporter) PMID:24194600
- Bex3: (TS21, RT-PCR) PMID:25143383
- Nbl1: (TS28, RNase protection) PMID:9831647
- Bdh1: (TS22, RNA in situ) PMID:14681479
- Pygo2: (TS23, RT-PCR) PMID:18452912; (TS21, RT-PCR) PMID:18452912; 2 more
- Pecr: (TS22, RNA in situ) PMID:14681479
- Snx3: (TS28, knock-in reporter) PMID:24194600
- Spry4: (TS20, RT-PCR) PMID:20934536
- Insl5: (TS28, RT-PCR) PMID:27069866; (TS28, RT-PCR)
- Cyb5d1: (TS28, knock-in reporter) PMID:24194600
- Cd22: (TS28, RT-PCR)
- Cdo1 (cysteine dioxygenase 1, cytosolic): (TS22, RNA in situ) PMID:14681479
- Snx18: (TS28, knock-in reporter) PMID:24194600
- Aff4: (TS22, RNA in situ) PMID:14681479
- Pfdn6: (TS28, knock-in reporter) PMID:24194600
- Palb2: (TS28, knock-in reporter) PMID:24194600
- Atn1: (TS28, knock-in reporter) PMID:24194600
- Eloc: (TS23, RNA in situ) PMID:21267068
- Coq8b: (TS28, knock-in reporter) PMID:24194600
- Dnajb9: (TS22, RNA in situ) PMID:14681479
- Spdef: (TS22, RNA in situ) PMID:14681479; (TS23, RNA in situ) PMID:21267068
- Ecrg4: (TS28, RT-PCR) PMID:21349154
- Ccdc88c: (TS28, knock-in reporter) PMID:24194600
- Htt: (TS28, RT-PCR) PMID:15200234
- Gstp2: (TS22, RNA in situ) PMID:14681479
- Strn3: (TS28, knock-in reporter) PMID:24194600
- Rab5a: (TS28, knock-in reporter) PMID:24194600
- Ndufa7: (TS22, RNA in situ) PMID:14681479
- Pole4: (TS22, RNA in situ) PMID:14681479
- Prmt1: (TS23, RNA in situ) PMID:21267068
- Galnt7: (TS22, RNA in situ) PMID:14681479
- Efnb1: (TS20, RT-PCR) PMID:16446123; (TS24, RT-PCR) PMID:16446123; 3 more
- Pold1: (TS22, RNA in situ) PMID:14681479
- Intu: (TS28, western) PMID:20067783
- Fmo2: (TS23, RNA in situ) PMID:21267068
- Rbm22: (TS28, knock-in reporter) PMID:24194600
